Organism: Bos taurus
Source: Gene Ontology annotations
Aspect: molecular function
Evidence codes: IEA electronic annotation

Genes annotated directly (2):
- NUDT18 (nudix hydrolase 18): enables, IEA
- PLPP6 (phospholipid phosphatase 6): enables, IEA

Further genes annotated to more specific terms (1):
- DOLPP1 (dolichyldiphosphatase 1)

GO term: isoprenoid diphosphate phosphatase activity
Catalysis of the dephosphorylation of isoprenoid diphosphates.
Identifier: GO:0106405
Parent terms: is a pyrophosphatase activity
Child terms with annotated genes: polyprenyl diphosphate phosphatase activity (2)
